Organism: Rattus norvegicus
Source: Gene Ontology annotations
Aspect: molecular function
Evidence codes: IDA direct assay; IEA electronic annotation; IMP mutant phenotype; IPI physical interaction; ISO sequence orthology; ISS sequence or structural similarity

Genes annotated directly (13):
- Pygl (glycogen phosphorylase L): enables, ISO
- Ugp2 (UDP-glucose pyrophosphorylase 2): enables, IDA PMID:4374936; IDA PMID:6331395
- Hkdc1 (hexokinase domain containing 1): enables, IEA
- Gyg1 (glycogenin 1): enables, IDA PMID:10710493
- Gys2 (glycogen synthase 2): enables, IDA PMID:6096366
- Hk3 (hexokinase 3): enables, IEA
- Gck (glucokinase): enables, IPI with D-glucose 6-phosphate PMID:12513690; IPI with glucose PMID:12513690; IDA PMID:15138155; IDA PMID:4273555; 3 more
- Hk1 (hexokinase 1): enables, IDA PMID:15562563; IDA PMID:15574336; IDA PMID:9665168; IEA
- Slc2a8 (solute carrier family 2 member 8): enables, IEA; ISO
- Hk2 (hexokinase 2): enables, IDA PMID:3900069; IDA PMID:6603359; IDA PMID:8619630; IEA
- G6pd (glucose-6-phosphate dehydrogenase): enables, IMP PMID:16325866; IDA PMID:17447164; IEA; ISO
- Gys1 (glycogen synthase 1): enables, IDA PMID:6244274; IDA PMID:7671134
- Slc2a3 (solute carrier family 2 member 3): enables, IDA PMID:8645164; ISO

GO term: D-glucose binding
Binding to D-enantiomers of glucose.
Identifier: GO:0005536
Parent terms: is a monosaccharide binding
